GO term: 1-phosphatidylinositol-4-phosphate 5-kinase activity
Species: Xenopus laevis
Database: Gene Ontology annotations
Description: Catalysis of the reaction: a 1-phosphatidyl-1D-myo-inositol 4-phosphate + ATP = a 1-phosphatidyl-1D-myo-inositol 4,5-bisphosphate + ADP + H+.
Identifier: GO:0016308
Synonyms: PIP5K
Parent terms: is a phosphatidylinositol kinase activity
Aspect: molecular function
Evidence codes: IEA electronic annotation; ISS sequence or structural similarity

Genes annotated directly (4):
- pikfyve.L (phosphoinositide kinase, FYVE finger containing L homeolog): enables, IEA
- pip4k2c.S (phosphatidylinositol-5-phosphate 4-kinase, type II, gamma S homeolog): enables, ISS
- pip5k1b.L (phosphatidylinositol-4-phosphate 5-kinase, type I, beta L homeolog): enables, IEA
- pip5k1c.S (phosphatidylinositol-4-phosphate 5-kinase, type I, gamma S homeolog): enables, IEA
